ZNF615 (zinc finger protein 615)
Homo sapiens, ChEA3 tissue library, upper GI

Content: genes co-expressed with the factor in samples of this tissue

Co-expressed genes (300):
FAM110D RP11-849F2.7 RP11-211A18.2 RP11-744K17.8 GNRH1 RPS6P21 CWF19L2 RP11-157F20.1 DGCR5 ZBTB25 AMY1C RP11-546B8.3 PTMAP6 SARNP FKRP COMMD3 EXO5 RP11-641C17.4 RP1-290I10.2 RP5-961K14.2 TPT1P11 RRP7BP ABCC2 ZNF648 RP11-433P17.1
RPL7L1P3 C18orf54 MAT2B NTF3 NODAL CEP57 RPL13AP17 SLC6A12 PCDH11X ADAMTSL1 OPRK1 CCNF GLYAT TGIF2 BCLAF1P1 LRRC55 FANCB VWCE TEX35 IL12B RPL9P2 PTH FOLH1B PECAM1 RP11-26H16.1
RPL34P34 MRPL11 SCT MTND5P27 RP11-249L21.4 RP11-427P5.2 GPN2 NUDT1 HELLS DNAJC22 RP11-360O19.5 BEST3 UIMC1 AC093166.1 TTI2 SLC12A3 COL21A1 CTC-360G5.8 CBLN4 CYP7B1 RTL8B ABCB8 AARSD1 RPL11 LDB2
RSRC1 HUNK MFAP4 FNBP4 IRGM KCNC2 CACNG2 STARD9 LRRC72 ZNF675 TENT5A RPL7P24 EYS RPL7AP73 PTN RAB11B SOCS5P2 RPSAP11 LVRN OR1N2 RP11-158I3.1 RP11-299H22.3 VCAM1 CENPW AC016894.1
RPL12P37 RPL15P20 RP4-535B20.2 HMGB1P37 MTND1P10 GDPD4 TLK1 CENPM C16orf78 ZNF225 CCL3P1 TBC1D3D PYURF ISLR RPL21P75 GNL1 ZNF567 NKX3-2 FBXL20 MTND1P8 TSPAN10 ATP6V1G1P7 RP11-301M17.1 PNRC2 UQCRHL
ASGR1 RP11-21G15.1 RP11-311P8.2 RPL21P71 RPL21P135 SULT6B1 NDUFS4 LSM8 C1QTNF3 RAB13 TLCD4 ZNF180 DAD1 ZNF317 NPM1P37 PEG10 CLCN2 POMGNT2 OR7E148P RARS2 ZNF526 CCDC149 NR2C1 C19orf53 DPPA2
RP11-608O8.2 TNRC18P2 OR7E126P ANXA5 CAPN6 ZNF568 MASTL IMMP1LP1 ZNF433 NAALAD2 PTS HELQ NECAB1 RARRES2 SEMA3D EPHB2 CIRSR IQCC GPATCH11 MSC MND1 UQCRH DET1 ZNF90 RP11-474D14.2
RP5-988G15.1 MRPS31 NAA16 TAS2R63P YIPF7 MED6 TSGA13 GCNT2 RPL7AP33 RP11-963H4.2 RPS26P3 RP3-486D24.1 HRG DOCK8-AS1 MEA1 RP11-486M3.3 CXADR MSS51 APOL4 FHIT RP11-114H7.1 KCNMB3 HIRIP3 RPL21P108 BCKDK
GEMIN2 ITK H2BC20P PRSS45P ZNF382 C4orf51 UGT8 SLC13A1 CATIP ZCCHC8 ZNF713 SALL1 RP11-359H18.2 USP12 ELOCP3 EIF3EP2 AC090960.1 RP11-56H16.1 RPL31P11 RNF7 MRPS5 TMEM9 CINP RP11-347H15.5 GADL1
CTC-308K20.4 GTF2H1 CXADRP3 RP11-640N20.6 RP11-1396O13.1 PMM1 KCNJ14 RP11-115N12.1 RP11-713C19.2 CTD-2086L14.1 HS2ST1 RPS15 RP11-244E17.1 PIAS4 MTND4P30 ZNF681 CTB-134H23.3 RPL21P4 RPL23AP49 TMEM176B MRPL47 RP11-864G5.1 PHYKPL SFTPD RPL5P25
SYP DPP8 RP11-455G16.1 ZNF677 GPC6 RP11-83M16.3 TEX30 GINS4 NAGS RASGRF1 SULT1E1 CNEP1R1 RPL5P31 FDXACB1 ABT1 HMGN5 RP11-536C10.1 NKAPP1 RPS28 ITM2A P3H4 TULP3 MFSD11 SPTSSB STX8
ZNF138 USP13 TCERG1 LAGE3 KLRK1 RP11-727F15.14 ZC3H7A CYP4V2 UBE2F-SCLY RP11-6K23.1 FAHD2A C1D SUZ12 BTF3P10 OR7E38P UFL1 NUDT9 CPXM1 SERPINE2 CLK4 ABI3BP RP11-252I14.2 ZNF496 GLRX2 RPL12P30
